Gene list: PMC10011543-41419 2023 5707 MOESM4 ESM.xlsx-genes With Unique SNP-F5-Pneo-r CIC-1n H-R CIC
Species: Homo sapiens
Database: Enrichr library Rummagene transcription factors
Study: PMC10011543
Set type: gene sets mined from supplementary tables of open-access papers
Resource: https://rummagene.com/

Genes (397):
PIEZO1, LRRC31, KRTAP10-2, SLURP1, LGR4, CD48, TJP2, ZNF718, TTC22, GYPE, PIK3C3, CGB3, IGF2, CCDC40, LDHAL6A, ASTN2, MROH5, SMARCD2, AP5Z1, AGRN, MUC3B, MAN2B1, MYO1C, ARAP1, WDR97,
GPR179, COX4I1, KIAA1755, TRIM49C, TTBK1, MYH11, PYY3, TMEM82, IRF8, COL4A2, ACVRL1, CDK11B, PRDM14, TRIM49D1, TPO, PSMD13, AXL, OR2T33, MRM1, INTS1, RYR1, LAT2, ESPN, IQSEC3, KRTAP10-3,
GALNT14, LDLRAD2, PIDD1, PRRX1, SFXN1, CATSPER4, LILRA4, CAD, TRIM43B, ZNF117, RAPGEF3, ZBTB16, ZNF708, NBEAL2, IRF7, TRIM51G, LDHAL6B, GRAMD1A, PHACTR3, TRIM64, RNFT2, PLEKHA7, MYO7A, PHF2, DIP2B,
FANCA, METTL15, PLCB2, TMEM184A, NRL, OBP2B, FRMD4B, ARHGEF16, FRG2, CYP4V2, IQGAP2, FBXW10B, RNF126, IPMK, GATA4, ZFP36L2, TMEM176A, CGB2, RHOJ, CHRFAM7A, CD4, XYLT2, ZNF728, TCOF1, PRKCH,
EPHB4, RBFOX1, SPTB, PNPLA2, SIRT3, NADSYN1, OR51F1, PPP2R5D, RELT, EYA1, OAS3, CD151, DCHS1, RAB11FIP4, SLC9A3, CPSF6, CDHR5, LHB, PCDHA5, MTCH1, MYH9, EPN3, ATXN2L, TRAM1L1, ZNF773,
KCTD7, KRTAP10-9, DUSP8, SIGIRR, INS, KRTAP10-5, CTSE, FBXW10, TCEA2, NCLN, CD81, MAPK15, PTGIR, PCNT, SEMA7A, CGB8, CDR2L, MUC5B, CRACR2B, PLOD1, SIRT6, CORO2B, JPH2, RBBP8NL, SEC61G,
TRIM64B, HRC, POLRMT, PRSS1, TRIM77, ACOT4, TULP2, CFAP90, CHRNA7, PERM1, APLNR, MICAL2, UNC93A, NANOS2, TRIM34, KRTAP10-8, GUCY2D, SEC14L4, ABTB2, SRD5A2, RPAP2, DNAAF5, ANK1, CTBP2, ULK1,
ADGRE2, MEIS2, JAKMIP2, BBOX1, DOK3, MUC2, SP140L, LILRB2, CGB5, BICRA, LILRA3, CPN2, KRTAP10-12, CHCHD3, PCSK2, OGDHL, NOTO, SWT1, TYMP, CAT, RAB3IL1, CDC20B, AADACL3, EIF4EBP3, KRTAP10-1,
IREB2, PRSS3, ALDH3B2, LRRC37B, SRPK1, WT1, UNC13A, OBP2A, PMPCA, OTOL1, ADGRE5, DYNC2LI1, SAMD12, PPFIBP2, RAB11FIP1, CYB5R5, GPHRB, ABCF1, ASPDH, ZFTRAF1, LILRA1, AHNAK2, RABL6, ANXA2, BTNL2,
SDHA, IRX3, HLA-DRB3, LILRB5, SHISA5, PLEC, COLEC11, DENND2B, LRRC37A2, LMTK1, SARS2, TRIM51, MUC6, NPM2, KCNJ12, MBP, SWAP70, PYY, SREBF2, NAP1L4, HAGHL, IPO7, CARD10, DNAJC13, CRB2,
MYOM3, FCGBP, COL27A1, ADCK5, ENDOV, PISD, CPZ, CGB1, ANXA2P2, LILRA6, SCIN, FRG1, ZDHHC11B, TMEM35B, TAP1, KRTAP10-11, SLC37A1, LRP4, SLC6A18, ARFGEF3, MORN1, DENND2A, HLA-DRB1, ATAD3C, ZNF732,
ASIC2, GYPB, RECQL4, KCNJ18, TTLL8, SP140, KALRN, CKAP5, GPHRA, NR1I3, GYPA, PRSS2, HLA-DRB4, GSDMD, MOB1A, TPM1, RPS25, LILRB1, SLC45A4, RAD51AP1, RAVER1, CAMK2B, NDUFB7, LILRA2, LRRC37A,
ZNF490, KRTAP10-4, OR52E4, MUC4, GRXCR2, FRG2B, EFEMP2, MGAT5B, CYP1B1, LDB3, RNF207, RASA3, ZDHHC11, GAK, BCL2L11, TLE3, ADAMTSL4, TSPAN11, MFSD12, ADAP1, MUC3A, NRXN1, OR2T12, ADSS1, VSTM2B,
VRK3, RRM2B, BAIAP2L2, METTL15P1, FARSB, IRGQ, ACTA1, TOP1MT, INSRR, TRIM64C, EFNB2, COL22A1, KRTAP10-10, ZNF726, TBC1D5, PYROXD1, RPL8, KRTAP10-6, CCDC24, THBS4, TRIM43, ATP13A1, MIF4GD, ZNF473, MAP2K3,
ATAD3B, NECTIN1, RARA, ATAD3A, JMJD4, ESPNL, UROC1, ATP8B4, NTN1, PRSS36, ZNF90, HLA-DRB5, ZNF595, TRIM49D2, DENND3, CGB7, KRTCAP3, FBXL6, PIGA, POLR2B, ABCB1, TRAPPC9, SIM1, OR2T8, TRIM49,
DNM1L, PLXNA2, RAB36, ZNF716, PCCA, CDK11A, ZNF419, TRIM49B, SOS2, GPC1, FRG2C, AUTS2, ECE1, LRRC37A3, SH2B2, RPN1, FXYD3, ATRNL1, STXBP3, MZF1, AHRR, PRSS3P2
